Organism: Homo sapiens
Source: Harmonizome dataset Phosphosite Textmining Biological Term Annotations
Set type: biological term
Association: protein-biological term associations by occurrence of biological term in abstracts of publications describing phosphosite on protein
Measurement: association by text-mining

Genes (64):
STAT1, AGER, MDM2, HDAC4, NOS3, HDAC9, LRP4, H3C1, CCND3, TSPYL2, ETS2, JUNB, FOXO1, MAP2K6, TOM1L1, SNCA, BRSK1, ELK1, AFAP1L2, PDX1, MAPK3, SUDS3, GSK3B, RET, EPOR,
RB1, AKT1, ZC3HC1, MAPK14, SNAP25, IRS1, CDKN1B, POLDIP3, MAPK1, PRKAA1, HAND1, BAD, RPS6KB1, MAPK7, PRKCD, TP53, SRC, IL6ST, GTF2I, HDAC5, NEUROD1, ZNHIT1, GPSM2, MYC, STAP2,
TCF3, ESR2, MTOR, CBL, STAT3, PCGF6, IRAK1, CREB1, UPF1, HNRNPK, INCA1, MOK, CUL5, HSPB1

Gene list: blotting-northern
